Organism: Danio rerio
Source: Gene Ontology annotations
Aspect: biological process
Evidence codes: IBA biological aspect of ancestor

Genes annotated directly (2):
- ano6 (anoctamin 6): involved in, IBA
- ano9b (anoctamin 9b): involved in, IBA

GO term: calcium activated phosphatidylserine scrambling
The movement of a population of phosphatidylserine molecules from one leaflet of the plasma membrane bilayer to the opposite leaflet as a result of a calcium stimulus.
Identifier: GO:0061589
Parent terms: is a calcium activated phospholipid scrambling
